Organism: Homo sapiens
Source: Harmonizome dataset DisGeNET Gene-Disease Associations (part 2 of 2)
Set type: disease
Association: gene-disease associations curated from genetic association studies
Measurement: genetic association by data aggregation from genome-wide association and other genetic association studies

Genes, continued:
LRRC42, LRRC59, LRRFIP1, LSM1, LSP1, LTA, LTB, LTF, LUM, LY6K, LYN, LYNX1, LYPD4, LYPD5, LYVE1, LZTFL1, LZTS1, LZTS2, MACC1, MACROH2A2, MAD1L1, MAD2L1, MAD2L2, MAFG, MAGEA1,
MAGEA2, MAGEA3, MAGEA4, MAGEC1, MAGEC2, MAGED1, MAGED4, MAGED4B, MAGI1, MAGI2, MAGT1, MAK16, MALRD1, MALT1, MAML2, MAP1B, MAP1LC3A, MAP1LC3B, MAP2K1, MAP2K2, MAP2K3, MAP2K4, MAP2K6, MAP2K7, MAP3K1,
MAP3K12, MAP3K2, MAP3K20, MAP3K3, MAP3K5, MAP3K7, MAP3K8, MAP4K3, MAPK1, MAPK12, MAPK14, MAPK15, MAPK1IP1L, MAPK3, MAPK6, MAPK7, MAPK8, MAPK9, MAPKAPK2, MAPRE1, MARCHF8, MARCKS, MARCKSL1, MARK2, MARK4,
MARS1, MARVELD1, MARVELD3, MAST1, MATK, MAX, MB, MBD1, MBD2, MBD3, MBD4, MBL2, MBNL2, MCAM, MCAT, MCC, MCCC2, MCL1, MCM10, MCM2, MCM5, MCM7, MCPH1, MCRS1, MCTS1,
MDC1, MDK, MDM2, MDM4, ME1, MECP2, MED1, MED12, MED19, MED23, MED8, MEF2D, MEIOB, MELK, MEN1, MEOX1, MEOX2, MERTK, MESP1, MEST, MET, METTL13, METTL3, MFAP1, MFN2,
MFSD2A, MGLL, MGMT, MIA, MICA, MID1, MIEF1, MIF, MINDY3, MINDY4, MIP, MIPEP, MKLN1, MKS1, MLH1, MLKL, MLXIP, MMD, MME, MMP1, MMP10, MMP11, MMP12, MMP13, MMP14,
MMP15, MMP19, MMP2, MMP26, MMP28, MMP3, MMP7, MMP8, MMP9, MMRN1, MMUT, MNAT1, MOAP1, MOB1A, MOB4, MOGS, MOK, MORC2, MORF4L1, MOS, MPG, MPL, MPO, MPRIP, MPZL2,
MRC1, MRE11, MRPL17, MRPL58, MRTFA, MS4A2, MSC, MSH2, MSH3, MSH5, MSI1, MSI2, MSLN, MSMB, MSN, MSR1, MST1, MST1R, MSTN, MT-CO1, MT-CO2, MT1A, MT1B, MT1E, MT1F,
MT1G, MT1H, MT1M, MT1X, MT3, MTA1, MTA2, MTA3, MTAP, MTDH, MTFMT, MTG1, MTHFD1, MTHFR, MTHFS, MTMR3, MTNR1A, MTO1, MTOR, MTR, MTRR, MTURN, MTUS1, MTX1, MUC1,
MUC16, MUC17, MUC2, MUC3A, MUC3B, MUC4, MUC5AC, MUC6, MUL1, MUTYH, MVP, MXD1, MXI1, MXRA5, MYBL2, MYC, MYCL, MYCN, MYD88, MYDGF, MYEOV, MYH6, MYH9, MYL12A, MYL12B,
MYL9, MYLIP, MYLK, MYO18B, MYO6, MYO7A, MYO9B, MYOD1, MZB1, NAA10, NAA25, NAA40, NAB2, NABP2, NAIF1, NANOG, NANOS2, NANOS3, NAPSA, NAT1, NAT10, NAT2, NBN, NCAM1, NCBP1,
NCBP2, NCBP2AS2, NCK1, NCOA2, NCOA3, NDC1, NDC80, NDRG1, NDUFS1, NDUFS2, NDUFS8, NECTIN1, NECTIN2, NECTIN4, NEDD4, NEDD4L, NEDD8, NEDD9, NEFL, NEIL2, NEK10, NEK2, NEK4, NEK8, NELL1,
NEMF, NES, NEU1, NEURL1, NF1, NF2, NFASC, NFATC1, NFATC2, NFE2L2, NFIB, NFIL3, NFKB1, NFKB2, NFKBIA, NFYA, NFYB, NGF, NGFR, NHERF1, NHLH1, NHS, NIBAN2, NID2, NINJ1,
NINL, NIPBL, NISCH, NIT1, NKD1, NKX2-1, NKX2-8, NLK, NLN, NLRP2, NLRP3, NLRP6, NLRP7, NMB, NMBR, NME1, NME2, NMI, NMU, NOCT, NOD1, NOD2, NOG, NOL10, NOP2,
NOS2, NOS3, NOTCH1, NOTCH2, NOTCH3, NOX4, NOXO1, NPAS2, NPC1, NPEPPS, NPPA, NPR1, NPRL2, NPTN, NPTX1, NPY, NQO1, NR0B2, NR1D1, NR1D2, NR1H2, NR1I2, NR1I3, NR2C2, NR2F2,
NR3C1, NR4A1, NR4A2, NR4A3, NR5A1, NR5A2, NRAS, NRG1, NRP1, NRP2, NSD1, NSD2, NSD3, NSG1, NSUN5, NT5C2, NT5E, NTHL1, NTMT1, NTN1, NTRK1, NTRK2, NTRK3, NTS, NTSR1,
NUCB2, NUCLEOLIN, NUDCD1, NUDT1, NUDT21, NUF2, NUMB, NUMBL, NUP205, NUP58, NUP62, NUP98, NUS1, NUSAP1, NUTM1, NXF1, OAS3, OASL, OAT, OBP2A, OCLN, ODC1, OGA, OGFR, OGG1,
OLA1, OLIG2, ONECUT1, OPN1LW, OPN4, OPRM1, OPRPN, OPTN, OR2AG1, ORAI1, ORM1, OSR1, OTUD3, OTUD7B, OVCA2, OXA1L, OXTR, P2RX1, P2RX2, P2RX3, P2RX4, P2RX5, P2RX6, P2RX7, P2RY1,
P2RY2, P3H3, P4HA2, PABPC1, PADI2, PADI4, PAEP, PAF1, PAFAH1B1, PAG1, PAH, PAK1, PAK4, PAK5, PAM, PAPLN, PAPPA, PAQR7, PARG, PARK7, PARP1, PAWR, PAX3, PAX5, PAX6,
PAX8, PAXIP1, PBK, PBRM1, PBX2, PBXIP1, PCBP1, PCBP4, PCDH10, PCDH7, PCDHGB6, PCK2, PCLAF, PCNA, PCSK9, PCYT1A, PDCD1, PDCD1LG2, PDCD2, PDCD4, PDCD5, PDCD6, PDCD6IP, PDE10A, PDE4A,
PDE4D, PDE5A, PDE7A, PDGFA, PDGFB, PDGFRA, PDGFRB, PDIK1L, PDK1, PDK2, PDK4, PDLIM2, PDLIM3, PDLIM5, PDLIM7, PDPK1, PDPN, PDRG1, PDS5B, PDSS1, PDSS2, PDXP, PDZK1IP1, PEA15, PEAK1,
PEBP1, PEBP4, PECAM1, PEG10, PELI1, PELP1, PER1, PER2, PER3, PERP, PFDN1, PFKFB3, PFN2, PGD, PGF, PGK1, PGR, PGRMC1, PHB1, PHB2, PHF14, PHF20, PHF5A, PHF8, PHGDH,
PHIP, PHLPP1, PHLPP2, PHPT1, PIAS3, PIAS4, PIGR, PIK3CA, PIK3CB, PIK3CD, PIK3CG, PIK3R1, PIK3R2, PIK3R3, PIM1, PIM2, PIN1, PINK1, PINX1, PITX1, PIWIL1, PIWIL4, PKD1, PKD2L1, PKM,
PKP1, PKP2, PKP3, PLA2G10, PLA2G1B, PLA2G2A, PLA2G4A, PLA2G6, PLAA, PLAAT4, PLAC1, PLAC8, PLAG1, PLAGL2, PLAU, PLAUR, PLB1, PLCD1, PLCE1, PLCG1, PLCH1, PLEC, PLEKHO1, PLG, PLIN3,
PLK1, PLK3, PLK4, PLOD2, PLOD3, PLPP4, PLPP5, PLRG1, PMAIP1, PMEL, PMEPA1, PML, PMS1, PMS2, PNO1, PNPLA2, PODXL, POFUT1, POFUT3, POFUT4, POLA2, POLB, POLD1, POLD4, POLDIP2,
POLE, POLE4, POLI, POLK, POLL, POLM, POLQ, POLR1G, POLR1H, POLR3B, POMC, PON1, POR, PORCN, POSTN, POT1, POTEF, POU3F1, POU5F1, PPA1, PPARA, PPARD, PPARG, PPARGC1A, PPBP,
PPIA, PPIF, PPIG, PPM1A, PPM1D, PPME1, PPP1CA, PPP1R11, PPP1R12C, PPP1R13B, PPP1R13L, PPP1R18, PPP1R1A, PPP1R2C, PPP1R9B, PPP2R1A, PPP2R1B, PPP2R2B, PPP2R2C, PPP2R5C, PPP2R5E, PRAME, PRAP1, PRB2, PRC1,
PRCC, PRDM1, PRDM16, PRDM2, PRDM5, PRDX1, PRDX2, PRDX3, PRDX4, PRDX5, PRDX6, PRG2, PRIMA1, PRKAA1, PRKAA2, PRKAB1, PRKAR1A, PRKCA, PRKCB, PRKCD, PRKCI, PRKCZ, PRKDC, PRKN, PRL,
PRMT1, PRMT5, PRMT6, PRNP, PROCR, PROM1, PROS1, PRPF31, PRR11, PRR14, PRRC2A, PRRG4, PRRT2, PRRX1, PRSS55, PRTN3, PSAT1, PSD, PSG2, PSIP1, PSMA4, PSMA6, PSMB6, PSMB9, PSMD2,
PSMD7, PSMD8, PSMD9, PSME3, PSMG1, PSPH, PSRC1, PTBP1, PTBP2, PTCH1, PTEN, PTGER4, PTGES, PTGFRN, PTGIS, PTGR1, PTGS1, PTGS2, PTH, PTHLH, PTK2, PTK2B, PTK7, PTMA, PTN,
PTP4A1, PTP4A2, PTP4A3, PTPA, PTPMT1, PTPN1, PTPN11, PTPN13, PTPN2, PTPN3, PTPRA, PTPRB, PTPRD, PTPRG, PTPRH, PTPRJ, PTPRU, PTRH2, PTTG1, PTX3, PVR, PXDN, PXN, PYCARD, PYCR1,
QKI, QRSL1, QSOX1, QTGAL, QTRT1, RAB15, RAB1A, RAB22A, RAB23, RAB25, RAB26, RAB35, RAB37, RAB3D, RAB40B, RAB5A, RABEP2, RABEPK, RABL3, RAC1, RAC2, RAC3, RACGAP1, RACK1, RAD17,
RAD18, RAD21, RAD23A, RAD23B, RAD50, RAD51, RAD51AP1, RAD51B, RAD52, RAD9A, RAF1, RAG1, RALBP1, RALGPS2, RALY, RAMP2, RAN, RANBP9, RAP1A, RAP2B, RAPGEF3, RARA, RARB, RASA1, RASA2,
RASD2, RASEF, RASGRF2, RASSF1, RASSF10, RASSF2, RASSF4, RASSF5, RASSF7, RASSF8, RB1, RBBP6, RBFOX2, RBFOX3, RBL1, RBL2, RBM10, RBM39, RBM4, RBM45, RBM47, RBM5, RBM6, RBMS3, RCC2,
RCCD1, RCOR1, RDM1, RDX, RECK, RECQL, RECQL4, REEP5, REEP6, REG1A, REG1B, REG3A, REG3G, REG4, RELA, REN, RENBP, REST, RET, RETN, RETREG2, REV1, REV3L, RFC5, RGCC,
RGL1, RGN, RGS11, RGS17, RGS5, RGS6, RHO, RHOA, RHOJ, RHOV, RICTOR, RIN2, RING1, RIOK1, RIOX1, RIOX2, RIPK1, RIPK3, RIT1, RLIM, RMC1, RNASE1, RNASE3, RNASEL, RND3,
RNF111, RNF146, RNF19A, RNF2, RNF38, RNH1, ROBO1, ROCK1, ROM1, ROMO1, ROR1, ROR2, RORA, RORB, RORC, ROS1, RP1, RPA1, RPE65, RPL14, RPL17, RPL17-C18orf32, RPL19, RPL22, RPL29,
RPL36A, RPL39, RPN2, RPP14, RPRM, RPS15A, RPS6KA1, RPS6KA2, RPS6KA3, RPS6KB1, RPSA, RRAD, RRAS, RRM1, RRM2B, RRN3, RSF1, RSL1D1, RSPO1, RSPO2, RSPO3, RTEL1, RTKN, RTN1, RTN4,
RTRAF, RUFY3, RUNDC3B, RUNX1, RUNX2, RUNX3, RUSC2, RUVBL1, RXFP1, RXRA, RYBP, RYR1, S100A1, S100A11, S100A12, S100A13, S100A14, S100A2, S100A3, S100A4, S100A6, S100A7, S100A7A, S100A8, S100A9,
S100B, S1PR3, SAA1, SAA2, SACK1A, SACK1B, SAGE1, SALL4, SAMHD1, SAMSN1, SARDH, SARNP, SARS1, SARS2, SART3, SASH1, SAT1, SATB1, SATB2, SAV1, SBSN, SCAF1, SCARA3, SCD, SCG3,
SCG5, SCGB1A1, SCGB1D2, SCGB3A2, SCGN, SCIN, SCML1, SCN7A, SCNN1A, SCO2, SCRIB, SCT, SDC1, SDC2, SDCBP, SDF4, SDHAF2, SDHC, SDR9C7, SEC14L2, SEC14L3, SEC62, SECISBP2L, SEL1L, SELE,
SELENBP1, SELENOF, SELENOP, SELP, SEMA3B, SEMA3F, SEMA4B, SEMA4D, SEMA4G, SEMA5A, SEMA6A, SEMA6D, SENP1, SENP8, SEPHS1, SEPTIN9, SERINC2, SERPINA1, SERPINA4, SERPINB2, SERPINB3, SERPINB4, SERPINB5, SERPINC1, SERPINE1,
SERPINF1, SERPINH1, SESN2, SESN3, SET, SETD1A, SETD2, SETD7, SETDB1, SEZ6L, SF3B6, SFN, SFRP1, SFRP4, SFTPA1, SFTPA2, SFTPB, SFTPC, SFTPD, SGMS1, SGO1, SGSM3, SH2B1, SH2B3, SH3RF1,
SHARPIN, SHC1, SHC3, SHCBP1, SHISA3, SHMT1, SHMT2, SHOC2, SHOX2, SIAH2, SIK1, SIK2, SIK3, SINHCAF, SIPA1, SIRT1, SIRT2, SIRT4, SIRT5, SIRT6, SIX1, SIX2, SIX3, SKA2, SKAP2,
SKP1, SKP2, SLAMF1, SLC12A9, SLC14A1, SLC16A1, SLC17A4, SLC18A1, SLC18A2, SLC19A1, SLC1A5, SLC1A7, SLC22A16, SLC25A1, SLC25A3, SLC25A37, SLC26A1, SLC27A2, SLC27A3, SLC27A4, SLC28A1, SLC2A1, SLC2A10, SLC2A3, SLC2A4RG,
SLC30A1, SLC31A1, SLC33A1, SLC34A2, SLC38A1, SLC38A4, SLC39A4, SLC3A2, SLC44A1, SLC44A4, SLC46A1, SLC4A9, SLC52A1, SLC52A2, SLC5A2, SLC5A5, SLC5A8, SLC67A1, SLC6A2, SLC6A3, SLC6A8, SLC7A11, SLC7A5, SLCO1B1, SLCO1B3,
SLCO2A1, SLCO6A1, SLFN5, SLIT2, SLIT3, SLPI, SMAD1, SMAD2, SMAD3, SMAD4, SMAD6, SMAD7, SMAGP, SMARCA1, SMARCA2, SMARCA4, SMARCB1, SMARCD1, SMARCE1, SMC3, SMG1, SMO, SMR3B, SMS, SMUG1,
SMURF1, SMURF2, SMYD5, SNAI1, SNAI2, SNCA, SNCG, SND1, SNIP1, SNRPD3, SNU13, SNX1, SNX2, SOAT1, SOCS1, SOCS2, SOCS3, SOD1, SOD2, SOD3, SORT1, SOSTDC1, SOX1, SOX12, SOX15,
SOX17, SOX18, SOX2, SOX30, SOX4, SOX5, SOX6, SOX7, SOX9, SP1, SPA17, SPAAR, SPAG4, SPAG5, SPAG9, SPANXA1, SPANXA2, SPARC, SPATA2, SPATC1L, SPC24, SPC25, SPDEF, SPECC1, SPG7,
SPHK1, SPHK2, SPINK7, SPINT2, SPN, SPNS2, SPOCK1, SPON2, SPOP, SPP1, SPRY4, SPZ1, SQLE, SQSTM1, SRA1, SRC, SRCIN1, SREBF1, SRF, SRGN, SRL, SRRM2, SRRM4, SRSF1, SRSF2,
SRSF5, SRSF7, SRY, SSBP1, SSRP1, SST, SSTR1, SSTR2, SSTR3, SSTR4, SSTR5, ST13, ST14, ST6GAL1, ST8SIA4, STAMBPL1, STAT1, STAT2, STAT3, STAT4, STAT5A, STAT5B, STAT6, STATH, STC1,
STC2, STIP1, STK11, STK11IP, STK33, STK38, STMN1, STOML2, STPG4, STS, STUB1, STXBP6, STYK1, SUB1, SUCNR1, SUGP1, SULF1, SULF2, SULT1A1, SULT1E1, SUMO1, SUN2, SUSD2, SUV39H1, SUV39H2,
SYCE1L, SYCP3, SYK, SYNE1, SYNGR2, SYNJ2, SYNM, SYNPO2, SYT1, SYT7, SYTL2, TAB3, TAC1, TACC3, TACSTD2, TAFAZZIN, TAGLN, TANK, TAP1, TAP2, TAPBP, TARBP2, TARDBP, TAS2R38, TAT,
TBC1D7, TBC1D9, TBK1, TBKBP1, TBL1XR1, TBX1, TBX2, TBX4, TBXA2R, TC2N, TCEAL1, TCERG1L, TCF21, TCF3, TCF4, TCF7L2, TCHP, TCIM, TCN1, TCP1, TDO2, TDP1, TDP2, TEAD1, TEK,
TENM1, TENM4, TENT4A, TEP1, TERF1, TERF2, TERT, TES, TESC, TESMIN, TET1, TF, TFAM, TFAP2A, TFAP2B, TFAP2C, TFDP1, TFDP3, TFEB, TFF2, TFF3, TFPI, TFPI2, TFRC, TGFA,
TGFB1, TGFB2, TGFBI, TGFBR1, TGFBR2, TGFBR3, TGM1, TGM2, THBD, THBS1, THBS2, THEM4, THOC1, THOP1, THPO, THY1, TIAM1, TIAM2, TICAM2, TIE1, TIGAR, TIMD4, TIMELESS, TIMM8A, TIMMDC1,
TIMP1, TIMP2, TIMP3, TIPE1, TIPE2, TIPE3, TJP1, TK1, TLCD3A, TLE1, TLE4, TLR2, TLR3, TLR4, TLR5, TLR9, TM4SF1, TM4SF4, TM7SF2, TMED7, TMED7-TICAM2, TMEFF2, TMEM100, TMEM106B, TMEM125,
TMEM132C, TMEM17, TMEM176A, TMEM196, TMEM205, TMEM209, TMEM219, TMEM237, TMEM45B, TMEM74, TMEM88, TMEM8B, TMEM97, TMEM98, TMPO, TMPRSS11B, TMPRSS13, TMPRSS4, TMSB4X, TNC, TNF, TNFAIP3, TNFAIP8, TNFRSF10A, TNFRSF10B,
TNFRSF10D, TNFRSF11A, TNFRSF11B, TNFRSF12A, TNFRSF19, TNFRSF1A, TNFRSF1B, TNFRSF6B, TNFRSF8, TNFRSF9, TNFSF10, TNFSF11, TNFSF13, TNFSF15, TNFSF8, TNFSF9, TNKS, TNKS2, TNS4, TNXB, TOB1, TOMM34, TOP1, TOP1MT, TOP2A,
TOP2B, TOPBP1, TOPORS, TOX, TOX2, TOX3, TOX4, TP53, TP53AIP1, TP53BP1, TP53BP2, TP63, TP73, TPBG, TPI1, TPM4, TPO, TPP1, TPRG1L, TPST1, TPT1, TPX2, TRAF1, TRAF2, TRAF4,
TRAF6, TRAIP, TRAP, TRAP1, TRARG1, TRAT1, TRDMT1, TREH, TREM1, TRIB2, TRIB3, TRIM11, TRIM13, TRIM15, TRIM21, TRIM24, TRIM25, TRIM26, TRIM27, TRIM28, TRIM32, TRIM37, TRIM44, TRIM45, TRIM52,
TRIM58, TRIM59, TRIM62, TRIM65, TRIM66, TRIP13, TRIT1, TRMT9B, TRO, TROAP, TRPA1, TRPC1, TRPM2, TRPM7, TRPM8, TRPS1, TRPV1, TRPV3, TSC1, TSC2, TSC22D1, TSG101, TSGA13, TSLIG3A, TSPAN12,
TSPAN2, TSPAN33, TSPAN8, TSPO, TSPYL2, TSPYL5, TTC21B, TTF1, TTK, TTLL12, TTR, TUBA1B, TUBA1C, TUBA4B, TUBB, TUBB3, TUG1, TUSC1, TUSC2, TUSC3, TWIST1, TWIST2, TWSG1, TXN, TXNDC5,
TXNIP, TXNRD1, TXNRD2, TYMP, TYMS, TYRO3, U2AF1, UBA2, UBA6, UBA7, UBE2C, UBE2E2, UBE2F, UBE2I, UBE2K, UBE2L6, UBE2M, UBE2N, UBE2Z, UBE3B, UBR5, UBTF, UCHL1, UCK2, UCN,
UCN3, UCP2, UFL1, UGDH, UGT1A1, UGT1A6, UGT1A7, UGT2B17, UGT8, UHRF1, ULBP1, ULK1, UMPS, UNG, UPF1, UQCRFS1, USE1, USF2, USHBP1, USO1, USP1, USP10, USP13, USP14, USP18,
USP19, USP22, USP24, USP25, USP33, USP39, USP44, USP6, USP7, USP8, USP9X, UTRN, UVRAG, VAC14, VAMP8, VASH1, VASN, VASP, VAV1, VAV2, VCAM1, VCAN, VCL, VCPIP1, VCX,
VDAC1, VDAC2, VDR, VEGFA, VEGFB, VEGFC, VEGFD, VGF, VGLL4, VHL, VIM, VIP, VIPR1, VIPR2, VKORC1L1, VRK1, VSIG4, VSNL1, VTA1, VTCN1, VTI1A, VWF, WASF1, WASL, WDHD1,
WDR1, WDR4, WDR5, WDR62, WDR77, WEE1, WFDC2, WIF1, WIPF2, WLS, WNK1, WNT1, WNT3, WNT3A, WNT4, WNT5A, WNT7A, WNT7B, WT1, WWC3, WWOX, WWP2, WWTR1, XAF1, XCL2,
XDH, XIAP, XPA, XPC, XPO1, XPR1, XRCC1, XRCC2, XRCC3, XRCC4, XRCC5, XRCC6, XRN2, XXYLT1, YAP1, YBX1, YBX3, YDJC, YEATS4, YES1, YKT6, YTHDF2, YWHAG, YWHAZ, YY1,
ZAR1, ZBED3, ZBTB16, ZBTB7A, ZC3H12D, ZCCHC10, ZCCHC9, ZEB1, ZEB2, ZFX, ZFYVE9, ZHX2, ZIC1, ZIC3, ZMYND10, ZNF143, ZNF184, ZNF185, ZNF322, ZNF326, ZNF398, ZNF57, ZNF654, ZNF875, ZNF93,
ZNRD2, ZPR1, ZSCAN31, ZSWIM5, ZW10, ZWINT, ZYX

Gene set: Carcinoma Of Lung
Link: https://www.disgenet.org/browser/0/1/0/C0684249
